increased cell population growth on lysine nitrogen source (part 1 of 2)
Schizosaccharomyces pombe, PomBase single-locus phenotype annotations

A vegetative cell population phenotype in which cell growth is increased relative to normal in a medium containing lysine as the nitrogen source.

Identifier: FYPO:0009072
Synonyms: increased vegetative cell growth on lysine nitrogen source
Parent terms: is a increased vegetative cell population growth

Genes whose perturbation gives this phenotype (688):
- abc2: abc2delta (deletion, cell growth assay) PMID:37787768
- abc4: abc4delta (deletion, cell growth assay) PMID:37787768
- acl4: acl4delta (deletion, cell growth assay) PMID:37787768
- acp1: acp1delta (deletion, cell growth assay) PMID:37787768
- acp2: acp2delta (deletion, cell growth assay) PMID:37787768
- ada1: ada1delta (deletion, cell growth assay) PMID:37787768
- ade2: ade2delta (deletion, cell growth assay) PMID:37787768
- ade3: ade3delta (deletion, cell growth assay) PMID:37787768
- ade7: ade7delta (deletion, cell growth assay) PMID:37787768
- adl1: adl1delta (deletion, cell growth assay) PMID:37787768
- aga1: aga1delta (deletion, cell growth assay) PMID:37787768
- air1: air1delta (deletion, cell growth assay) PMID:37787768
- akr7: akr7delta (deletion, cell growth assay) PMID:37787768
- alm1: alm1delta (deletion, cell growth assay) PMID:37787768
- amk2: amk2delta (deletion, cell growth assay) PMID:37787768
- ams1: ams1delta (deletion, cell growth assay) PMID:37787768
- ani2: ani2delta (deletion, cell growth assay) PMID:37787768
- apc14: apc14delta (deletion, cell growth assay) PMID:37787768
- apl4: apl4delta (deletion, cell growth assay) PMID:37787768
- apl6: apl6delta (deletion, cell growth assay) PMID:37787768
- app1: app1delta (deletion, cell growth assay) PMID:37787768
- aps1: aps1delta (deletion, cell growth assay) PMID:37787768
- aps3: aps3delta (deletion, cell growth assay) PMID:37787768
- are1: are1delta (deletion, cell growth assay) PMID:37787768
- arf6: arf6delta (deletion, cell growth assay) PMID:37787768
- arg1: arg1delta (deletion, cell growth assay) PMID:37787768
- arg11: arg11delta (deletion, cell growth assay) PMID:37787768
- arg12: arg12delta (deletion, cell growth assay) PMID:37787768
- arg4: arg4delta (deletion, cell growth assay) PMID:37787768
- arg41: arg41delta (deletion, cell growth assay) PMID:37787768
- arg5: arg5delta (deletion, cell growth assay) PMID:37787768
- arg6: arg6delta (deletion, cell growth assay) PMID:37787768
- arp42: arp42delta (deletion, cell growth assay) PMID:37787768
- arp9: arp9delta (deletion, cell growth assay) PMID:37787768
- art1 (arrestin-related substrate adaptor for RhoGEF, Art1): art1delta (deletion, cell growth assay) PMID:37787768
- arv1: arv1delta (deletion, cell growth assay) PMID:37787768
- ase1: ase1delta (deletion, cell growth assay) PMID:37787768
- asl1: asl1delta (deletion, cell growth assay) PMID:37787768
- atf21: atf21delta (deletion, cell growth assay) PMID:37787768
- atg22: atg22delta (deletion, cell growth assay) PMID:37787768
- atg43: atg43delta (deletion, cell growth assay) PMID:37787768
- atp15: atp15delta (deletion, cell growth assay) PMID:37787768
- atp17: atp17delta (deletion, cell growth assay) PMID:37787768
- atp2: atp2delta (deletion, cell growth assay) PMID:37787768
- atp25 (ATP synthase complex assembly protein atp25): atp25delta (deletion, cell growth assay) PMID:37787768
- atp7: atp7delta (deletion, cell growth assay) PMID:37787768
- avt5: avt5delta (deletion, cell growth assay) PMID:37787768
- azr1: azr1delta (deletion, cell growth assay) PMID:37787768
- bcp1 (thioredoxin peroxidase): bcp1delta (deletion, cell growth assay) PMID:37787768
- bit2: bit2delta (deletion, cell growth assay) PMID:37787768
- bot1: bot1delta (deletion, cell growth assay) PMID:37787768
- bqt4: bqt4delta (deletion, cell growth assay) PMID:37787768
- brl2: brl2delta (deletion, cell growth assay) PMID:37787768
- bst1: bst1delta (deletion, cell growth assay) PMID:37787768
- btb2: btb2delta (deletion, cell growth assay) PMID:37787768
- btf3 (nascent polypeptide-associated complex beta subunit): btf3delta (deletion, cell growth assay) PMID:37787768
- bun107 (WD repeat-containing protein): bun107delta (deletion, cell growth assay) PMID:37787768
- but2: but2delta (deletion, cell growth assay) PMID:37787768
- byr3: byr3delta (deletion, cell growth assay) PMID:37787768
- car2: car2delta (deletion, cell growth assay) PMID:37787768
- cay1: cay1delta (deletion, cell growth assay) PMID:37787768
- cbp1: cbp1delta (deletion, cell growth assay) PMID:37787768
- cbp3: cbp3delta (deletion, cell growth assay) PMID:37787768
- cbp8: cbp8delta (deletion, cell growth assay) PMID:37787768
- cbs2 (protein kinase activator): cbs2delta (deletion, cell growth assay) PMID:37787768
- ccp1: ccp1delta (deletion, cell growth assay) PMID:37787768
- ccq1: ccq1delta (deletion, cell growth assay) PMID:37787768
- ccs1: ccs1delta (deletion, cell growth assay) PMID:37787768
- cdt2: cdt2delta (deletion, cell growth assay) PMID:37787768
- cgi121: cgi121delta (deletion, cell growth assay) PMID:37787768
- chk1: chk1delta (deletion, cell growth assay) PMID:37787768
- cho1: cho1delta (deletion, cell growth assay) PMID:37787768
- chp1: chp1delta (deletion, cell growth assay) PMID:37787768
- cid12: cid12delta (deletion, cell growth assay) PMID:37787768
- cir2 (electron transfer flavoprotein-ubiquinone oxidoreductase): cir2delta (deletion, cell growth assay) PMID:37787768
- cis4: cis4delta (deletion, cell growth assay) PMID:37787768
- cit1: cit1delta (deletion, cell growth assay) PMID:37787768
- clr1: clr1delta (deletion, cell growth assay) PMID:37787768
- clr2: clr2delta (deletion, cell growth assay) PMID:37787768
- clr3 (class 2 histone deacetylase Clr3): clr3delta (deletion, cell growth assay) PMID:37787768
- clr4: clr4delta (deletion, cell growth assay) PMID:37787768
- cmc2: cmc1delta (deletion, cell growth assay) PMID:37787768
- cmp7: cmp7delta (deletion, cell growth assay) PMID:37787768
- cms1: cms1delta (deletion, cell growth assay) PMID:37787768
- cnt6: cnt6delta (deletion, cell growth assay) PMID:37787768
- coa2: coa2delta (deletion, cell growth assay) PMID:37787768
- coa4: coa4delta (deletion, cell growth assay) PMID:37787768
- coq10: coq10delta (deletion, cell growth assay) PMID:37787768
- coq12: coq12delta (deletion, cell growth assay) PMID:37787768
- coq4: coq4delta (deletion, cell growth assay) PMID:37787768
- coq5: coq5delta (deletion, cell growth assay) PMID:37787768
- coq6: coq6delta (deletion, cell growth assay) PMID:37787768
- coq7: coq7delta (deletion, cell growth assay) PMID:37787768
- coq8 (protein kinase COQ8): coq8delta (deletion, cell growth assay) PMID:37787768
- cox18: cox18delta (deletion, cell growth assay) PMID:37787768
- cox19 (Cu chaperone): cox19delta (deletion, cell growth assay) PMID:37787768
- cph1: cph1delta (deletion, cell growth assay) PMID:37787768
- cpn1 (caprin): cpn1delta (deletion, cell growth assay) PMID:37787768
- cps3: cps3delta (deletion, cell growth assay) PMID:37787768
- csi2: csi2delta (deletion, cell growth assay) PMID:37787768
- csk1: csk1delta (deletion, cell growth assay) PMID:37787768
- csn2: csn2delta (deletion, cell growth assay) PMID:37787768
- csn71: csn71delta (deletion, cell growth assay) PMID:37787768
- csx1 (RNA-binding protein Csx1): csx1delta (deletion, cell growth assay) PMID:37787768
- cti6: cti6delta (deletion, cell growth assay) PMID:37787768
- ctp1: ctp1delta (deletion, cell growth assay) PMID:37787768
- ctr6: ctr6delta (deletion, cell growth assay) PMID:37787768
- ctu1: ctu1delta (deletion, cell growth assay) PMID:37787768
- ctu2: ctu2delta (deletion, cell growth assay) PMID:37787768
- cuf1: cuf1delta (deletion, cell growth assay) PMID:37787768
- cwf14: cwf14delta (deletion, cell growth assay) PMID:37787768
- cwf18: cwf18delta (deletion, cell growth assay) PMID:37787768
- cwf19: cwf19delta (deletion, cell growth assay) PMID:37787768
- cwf21: cwf21delta (deletion, cell growth assay) PMID:37787768
- cyc1: cyc1delta (deletion, cell growth assay) PMID:37787768
- cys11: cys11delta (deletion, cell growth assay) PMID:37787768
- dad3: dad3delta (deletion, cell growth assay) PMID:37787768
- dbl2: dbl2delta (deletion, cell growth assay) PMID:37787768
- dbr1: dbr1delta (deletion, cell growth assay) PMID:37787768
- dcd1: dcd1delta (deletion, cell growth assay) PMID:37787768
- dcw1 (mannan endo-1,6-alpha-mannosidase): dcw1delta (deletion, cell growth assay) PMID:37787768
- dep1 (Rpd3L histone deacetylase complex subunit, Sds3-like family protein Dep1): dep1delta (deletion, cell growth assay) PMID:37787768
- dfg501: dfg501delta (deletion, cell growth assay) PMID:37787768
- dgc1: dgc1delta (deletion, cell growth assay) PMID:37787768
- did2: did2delta (deletion, cell growth assay) PMID:37787768
- dld2: dld2delta (deletion, cell growth assay) PMID:37787768
- dml1: dml1delta (deletion, cell growth assay) PMID:37787768
- dms1: dms1delta (deletion, cell growth assay) PMID:37787768
- dni1: dni1delta (deletion, cell growth assay) PMID:37787768
- dnm1: dnm1delta (deletion, cell growth assay) PMID:37787768
- dom34: dom34delta (deletion, cell growth assay) PMID:37787768
- dph1: dph1delta (deletion, cell growth assay) PMID:37787768
- dre4: dre4delta (deletion, cell growth assay) PMID:37787768
- dri1: dri1delta (deletion, cell growth assay) PMID:37787768
- dsc1: dsc1delta (deletion, cell growth assay) PMID:37787768
- dsc3: dsc3delta (deletion, cell growth assay) PMID:37787768
- dsc4: dsc4delta (deletion, cell growth assay) PMID:37787768
- dsk1: dsk1delta (deletion, cell growth assay) PMID:37787768
- duf89: duf89delta (deletion, cell growth assay) PMID:37787768
- duo1: duo1delta (deletion, cell growth assay) PMID:37787768
- eaf1 (RNA polymerase II transcription elongation factor Eaf1): eaf1delta (deletion, cell growth assay) PMID:37787768
- eap1: eap1delta (deletion, cell growth assay) PMID:37787768
- ear1: ear1delta (deletion, cell growth assay) PMID:37787768
- ebs1: esl1delta (deletion, cell growth assay) PMID:37787768
- ecm14 (carboxypeptidase): ecm14delta (deletion, cell growth assay) PMID:37787768
- edc3 (mRNA-decapping enhancer Edc3): edc3delta (deletion, cell growth assay) PMID:37787768
- eft202: eft202delta (deletion, cell growth assay) PMID:37787768
- eif21: eif21delta (deletion, cell growth assay) PMID:37787768
- elf1: elf1delta (deletion, cell growth assay) PMID:37787768
- elp4: elp4delta (deletion, cell growth assay) PMID:37787768
- emp46: emp43delta (deletion, cell growth assay) PMID:37787768
- eos1: eos1delta (deletion, cell growth assay) PMID:37787768
- epr1 (ATPase co-chaperone protein): epr1delta (deletion, cell growth assay) PMID:37787768
- erd2: erd2delta (deletion, cell growth assay) PMID:37787768
- erg2 (C-8 sterol isomerase Erg2): erg2delta (deletion, cell growth assay) PMID:37787768
- erg28: erg28delta (deletion, cell growth assay) PMID:37787768
- erm1: erm1delta (deletion, cell growth assay) PMID:37787768
- erp5: erp5delta (deletion, cell growth assay) PMID:37787768
- erv2: erv2delta (deletion, cell growth assay) PMID:37787768
- est1: est1delta (deletion, cell growth assay) PMID:37787768
- etf2: etf2delta (deletion, cell growth assay) PMID:37787768
- fab1: fab1delta (deletion, cell growth assay) PMID:37787768
- fep1: fep1delta (deletion, cell growth assay) PMID:37787768
- fil1: fil1delta (deletion, cell growth assay) PMID:37787768
- fim1: fim1delta (deletion, cell growth assay) PMID:37787768
- fis1: fis1delta (deletion, cell growth assay) PMID:37787768
- fkh2: fkh2delta (deletion, cell growth assay) PMID:37787768
- fml2: fml2delta (deletion, cell growth assay) PMID:37787768
- frg1: frg1delta (deletion, cell growth assay) PMID:37787768
- gaf1: gaf1delta (deletion, cell growth assay) PMID:37787768
- gas4: gas4delta (deletion, cell growth assay) PMID:37787768
- gas5: gas5delta (deletion, cell growth assay) PMID:37787768
- gcn20 (AAA family ATPase Gcn20): gcn20delta (deletion, cell growth assay) PMID:37787768
- gcs2: gcs2delta (deletion, cell growth assay) PMID:37787768
- gdh2: gdh2delta (deletion, cell growth assay) PMID:37787768
- gef2: gef2delta (deletion, cell growth assay) PMID:37787768
- gef3: gef3delta (deletion, cell growth assay) PMID:37787768
- ght3: ght3delta (deletion, cell growth assay) PMID:37787768
- ght5: ght5delta (deletion, cell growth assay) PMID:37787768
- ght8: ght8delta (deletion, cell growth assay) PMID:37787768
- git1: git1delta (deletion, cell growth assay) PMID:37787768
- git3: git3delta (deletion, cell growth assay) PMID:37787768
- gmh2: gmh2delta (deletion, cell growth assay) PMID:37787768
- gor1: gor1delta (deletion, cell growth assay) PMID:37787768
- got1: got1delta (deletion, cell growth assay) PMID:37787768
- gpa1: gpa1delta (deletion, cell growth assay) PMID:37787768
- gpd1: gpd1delta (deletion, cell growth assay) PMID:37787768
- grn1: grn1delta (deletion, cell growth assay) PMID:37787768
- grt1: grt1delta (deletion, cell growth assay) PMID:37787768
- grx1: grx1delta (deletion, cell growth assay) PMID:37787768
- grx5: grx5delta (deletion, cell growth assay) PMID:37787768
- gto1: gto1delta (deletion, cell growth assay) PMID:37787768
- gto2: gto2delta (deletion, cell growth assay) PMID:37787768
- guf1: guf1delta (deletion, cell growth assay) PMID:37787768
- gyp51: gyp51delta (deletion, cell growth assay) PMID:37787768
- gyp7: gyp7delta (deletion, cell growth assay) PMID:37787768
- hal4: hal4delta (deletion, cell growth assay) PMID:37787768
- ham1: ham1delta (deletion, cell growth assay) PMID:37787768
- hap2: hap2delta (deletion, cell growth assay) PMID:37787768
- hem14: hem14delta (deletion, cell growth assay) PMID:37787768
- hem2: hem2delta (deletion, cell growth assay) PMID:37787768
- hem3: hem3delta (deletion, cell growth assay) PMID:37787768
- hhf1: hhf1delta (deletion, cell growth assay) PMID:37787768
- hhf3: hhf3delta (deletion, cell growth assay) PMID:37787768
- hhp1: hhp1delta (deletion, cell growth assay) PMID:37787768
- hip3 (histone chaperone Hip3): hip3delta (deletion, cell growth assay) PMID:37787768
- hip4: hip4delta (deletion, cell growth assay) PMID:37787768
- his1 (ATP phosphoribosyltransferase): his1delta (deletion, cell growth assay) PMID:37787768
- his2: his2delta (deletion, cell growth assay) PMID:37787768
- his3: his3delta (deletion, cell growth assay) PMID:37787768
- his5: his5delta (deletion, cell growth assay) PMID:37787768
- hnt1: hnt1delta (deletion, cell growth assay) PMID:37787768
- hos2: hos2delta (deletion, cell growth assay) PMID:37787768
- hot13: hot13delta (deletion, cell growth assay) PMID:37787768
- hot15: hot15delta (deletion, cell growth assay) PMID:37787768
- hpz2: hpz2delta (deletion, cell growth assay) PMID:37787768
- hrd3: hrd3delta (deletion, cell growth assay) PMID:37787768
- hrk1: hrk1delta (deletion, cell growth assay) PMID:37787768
- hrr1: hrr1delta (deletion, cell growth assay) PMID:37787768
- hsp3103: hsp3103delta (deletion, cell growth assay) PMID:37787768
- hus1: hus1delta (deletion, cell growth assay) PMID:37787768
- hut1: hut1delta (deletion, cell growth assay) PMID:37787768
- iah1: iah1delta (deletion, cell growth assay) PMID:37787768
- iec1: iec1delta (deletion, cell growth assay) PMID:37787768
- iec3: iec3delta (deletion, cell growth assay) PMID:37787768
- iec5: iec5delta (deletion, cell growth assay) PMID:37787768
- ies2: ies2delta (deletion, cell growth assay) PMID:37787768
- ies4: ies4delta (deletion, cell growth assay) PMID:37787768
- ilv1: ilv1delta (deletion, cell growth assay) PMID:37787768
- ilv5 (acetohydroxyacid reductoisomerase): ilv5delta (deletion, cell growth assay) PMID:37787768
- ilv6: ilv6delta (deletion, cell growth assay) PMID:37787768
- imp2: imp2delta (deletion, cell growth assay) PMID:37787768
- ins1: ins1delta (deletion, cell growth assay) PMID:37787768
- int6: int6delta (deletion, cell growth assay) PMID:37787768
- inv2: inv2delta (deletion, cell growth assay) PMID:37787768
- ips1: ips1delta (deletion, cell growth assay) PMID:37787768
- iqw1: iqw1delta (deletion, cell growth assay) PMID:37787768
- iss9: iss9delta (deletion, cell growth assay) PMID:37787768
- isu1: isu1delta (deletion, cell growth assay) PMID:37787768
- ivn1: ivn1delta (deletion, cell growth assay) PMID:37787768
- iwr1: iwr1delta (deletion, cell growth assay) PMID:37787768
- jac1: jac1delta (deletion, cell growth assay) PMID:37787768
- kap114 (karyopherin/importin beta family nuclear import signal receptor Kap14): kap114delta (deletion, cell growth assay) PMID:37787768
- kgd1: kgd1delta (deletion, cell growth assay) PMID:37787768
- klp6: klp6delta (deletion, cell growth assay) PMID:37787768
- klp9: klp9delta (deletion, cell growth assay) PMID:37787768
- knh2: knh2delta (deletion, cell growth assay) PMID:37787768
- lam2: lam2delta (deletion, cell growth assay) PMID:37787768
- lat1: lat1delta (deletion, cell growth assay) PMID:37787768
- leo1: leo1delta (deletion, cell growth assay) PMID:37787768
- leu1: leu1delta (deletion, cell growth assay) PMID:37787768
- lip2: lip2delta (deletion, cell growth assay) PMID:37787768
- liz1 (plasma membrane pantothenate transmembrane transporter Liz1): liz1delta (deletion, cell growth assay) PMID:37787768
- llp1: llp1delta (deletion, cell growth assay) PMID:37787768
- lsc1: lsc1delta (deletion, cell growth assay) PMID:37787768
- lsg1: lsg1delta (deletion, cell growth assay) PMID:37787768
- lsk1: lsk1delta (deletion, cell growth assay) PMID:37787768
- lys12: lys12delta (deletion, cell growth assay) PMID:37787768
- mak1: mak1delta (deletion, cell growth assay) PMID:37787768
- mak2: mak2delta (deletion, cell growth assay) PMID:37787768
- mal3: mal3delta (deletion, cell growth assay) PMID:37787768
- mam1: mam1delta (deletion, cell growth assay) PMID:37787768
- mam4 (protein-S isoprenylcysteine O-methyltransferase Mam4): mam4delta (deletion, cell growth assay) PMID:37787768
- mas5: mas5delta (deletion, cell growth assay) PMID:37787768
- mca1: mca1delta (deletion, cell growth assay) PMID:37787768
- mcp4: mcp4delta (deletion, cell growth assay) PMID:37787768
- mde10 (ADAM family peptidase Mde10): mde10delta (deletion, cell growth assay) PMID:37787768
- mde7: mde7delta (deletion, cell growth assay) PMID:37787768
- med20 (mediator complex subunit Med20): med20delta (deletion, cell growth assay) PMID:37787768
- mep33: mep33delta (deletion, cell growth assay) PMID:37787768
- met10: met10delta (deletion, cell growth assay) PMID:37787768
- met11: met11delta (deletion, cell growth assay) PMID:37787768
- met16: met16delta (deletion, cell growth assay) PMID:37787768
- met8: met8delta (deletion, cell growth assay) PMID:37787768
- meu22: meu22delta (deletion, cell growth assay) PMID:37787768
- mex67: mex67delta (deletion, cell growth assay) PMID:37787768
- mfs2 (MFS family membrane transporter): mfs2delta (deletion, cell growth assay) PMID:37787768
- mgr2: mgr2delta (deletion, cell growth assay) PMID:37787768
- mhf1 (protein mhf1): mhf1delta (deletion, cell growth assay) PMID:37787768
- mhf2: mhf2delta (deletion, cell growth assay) PMID:37787768
- mib1: mib1delta (deletion, cell growth assay) PMID:37787768
- mid1: mid1delta (deletion, cell growth assay) PMID:37787768
- mim1 (MIM complex subunit Mim1): mim1delta (deletion, cell growth assay) PMID:37787768
- mis20: mis20delta (deletion, cell growth assay) PMID:37787768
- mkt1: mkt1delta (deletion, cell growth assay) PMID:37787768
- mmp2: mmp2delta (deletion, cell growth assay) PMID:37787768
- mot2: mot2delta (deletion, cell growth assay) PMID:37787768
- mpa1: mpa1delta (deletion, cell growth assay) PMID:37787768
- mpd2: mpd2delta (deletion, cell growth assay) PMID:37787768
- mrc1: mrc1delta (deletion, cell growth assay) PMID:37787768
- mrh5: mrh5delta (deletion, cell growth assay) PMID:37787768
- mrm1: mrm1delta (deletion, cell growth assay) PMID:37787768
- mrpl1: mrpl1delta (deletion, cell growth assay) PMID:37787768
- mrpl39: mrpl39delta (deletion, cell growth assay) PMID:37787768
- mrs2 (magnesium ion transporter Mrs2): mrs2delta (deletion, cell growth assay) PMID:37787768
- mtd1: mtd1delta (deletion, cell growth assay) PMID:37787768
- mtl16: mtl16delta (deletion, cell growth assay) PMID:37787768
- mtl2: mtl2delta (deletion, cell growth assay) PMID:37787768
- mtq1: mtq1delta (deletion, cell growth assay) PMID:37787768
- mub1: mub1delta (deletion, cell growth assay) PMID:37787768
- mug113: mug113delta (deletion, cell growth assay) PMID:37787768
- mug146 (protein mug46): mug146delta (deletion, cell growth assay) PMID:37787768
- mug153: mug153delta (deletion, cell growth assay) PMID:37787768
- mug166: mug166delta (deletion, cell growth assay) PMID:37787768
- mug178: mug178delta (deletion, cell growth assay) PMID:37787768
- mug24: mug24delta (deletion, cell growth assay) PMID:37787768
- mug73: mug73delta (deletion, cell growth assay) PMID:37787768
- mug96: mug96delta (deletion, cell growth assay) PMID:37787768
- mug97: mug97delta (deletion, cell growth assay) PMID:37787768
- mxr1: mxr1delta (deletion, cell growth assay) PMID:37787768
- myo1: myo1delta (deletion, cell growth assay) PMID:37787768
- myo51: myo51delta (deletion, cell growth assay) PMID:37787768
- myo52: myo52delta (deletion, cell growth assay) PMID:37787768
- mzm1: mzm1delta (deletion, cell growth assay) PMID:37787768
- naa20: naa20delta (deletion, cell growth assay) PMID:37787768
- naa30: naa30delta (deletion, cell growth assay) PMID:37787768
- naa35 (NatC N-acetyltransferase complex subunit Mak10): naa35delta (deletion, cell growth assay) PMID:37787768
- naa38: naa38delta (deletion, cell growth assay) PMID:37787768
- naa50: naa50delta (deletion, cell growth assay) PMID:37787768
- nab2: nab2delta (deletion, cell growth assay) PMID:37787768
- nab3: nab3delta (deletion, cell growth assay) PMID:37787768
- nat1: nat1delta (deletion, cell growth assay) PMID:37787768
- nbl1: nbl1delta (deletion, cell growth assay) PMID:37787768
- nce103: nce103delta (deletion, cell growth assay) PMID:37787768
- ncs1: ncs1delta (deletion, cell growth assay) PMID:37787768
- nde1: nde1delta (deletion, cell growth assay) PMID:37787768
- ndi1: ndi1delta (deletion, cell growth assay) PMID:37787768
- nem2: nem2delta (deletion, cell growth assay) PMID:37787768
- new20: new20delta (deletion, cell growth assay) PMID:37787768
- ngg1: ngg1delta (deletion, cell growth assay) PMID:37787768
- nht1: nht1delta (deletion, cell growth assay) PMID:37787768
- nmt1: nmt1delta (deletion, cell growth assay) PMID:37787768
- nop52: nop52delta (deletion, cell growth assay) PMID:37787768
- not11: not11delta (deletion, cell growth assay) PMID:37787768
- not3: not3delta (deletion, cell growth assay) PMID:37787768
- npp106: npp106delta (deletion, cell growth assay) PMID:37787768
- nrd1: nrd1delta (deletion, cell growth assay) PMID:37787768
- nse5: nse5delta (deletion, cell growth assay) PMID:37787768
- nse6: nse6delta (deletion, cell growth assay) PMID:37787768
- nto1: nto1delta (deletion, cell growth assay) PMID:37787768
- ntu1 (regulatory protein ntu1): ntu1delta (deletion, cell growth assay) PMID:37787768
- ntu2: ntu2delta (deletion, cell growth assay) PMID:37787768
- nup184: nup184delta (deletion, cell growth assay) PMID:37787768
- oaa1: oaa1delta (deletion, cell growth assay) PMID:37787768
- obr1: obr1delta (deletion, cell growth assay) PMID:37787768
- omh6: omh6delta (deletion, cell growth assay) PMID:37787768
- oss1: oss1delta (deletion, cell growth assay) PMID:37787768
- otg2: otg2delta (deletion, cell growth assay) PMID:37787768
- otu2: otu2delta (deletion, cell growth assay) PMID:37787768
- pab2: pab2delta (deletion, cell growth assay) PMID:37787768
- pabp (major poly(A) binding protein Pabp/Pab1): pabpdelta (deletion, cell growth assay) PMID:37787768
- paf1 (RNA polymerase II-associated Paf1 complex protein): paf1delta (deletion, cell growth assay) PMID:37787768
- pap1 (DNA-binding transcription factor, oxidative stress-responsive Pap1/Caf3): pap1delta (deletion, cell growth assay) PMID:37787768
